Organism: Homo sapiens
Source: MSigDB 2026.2.Hs, GO biological process

Members (14):
- ABCC8 (ATP binding cassette subfamily C member 8)
- ASCL2 (achaete-scute family bHLH transcription factor 2)
- CERS2 (ceramide synthase 2)
- DICER1 (dicer 1, ribonuclease III)
- HES1 (hes family bHLH transcription factor 1)
- IDH2 (isocitrate dehydrogenase (NADP(+)) 2)
- MIR146A (microRNA 146a)
- NEGR1 (neuronal growth regulator 1)
- NOTCH1 (notch receptor 1)
- RNF10 (ring finger protein 10)
- SKI (SKI proto-oncogene)
- SOX10 (SRY-box transcription factor 10)
- SOX11 (SRY-box transcription factor 11)
- TSPO (translocator protein)

Gene list: GOBP_NEGATIVE_REGULATION_OF_GLIAL_CELL_PROLIFERATION
negative regulation of glial cell proliferation
Exact source: GO:0060253
